Organism: Homo sapiens
Source: Enrichr library Virus-Host PPI P-HIPSTer 2020
Set type: human proteins that interact, or are predicted to interact, with a virus or viral protein
Resource: http://phipster.org/

Genes (21):
- ATAD3A (ATPase family AAA domain containing 3A)
- ATM (ATM serine/threonine kinase)
- BRCA1 (BRCA1 DNA repair associated)
- CFTR (CF transmembrane conductance regulator)
- GRB2 (growth factor receptor bound protein 2)
- PSMC1 (proteasome 26S subunit, ATPase 1)
- PSMC4 (proteasome 26S subunit, ATPase 4)
- SFN (stratifin)
- SRC (SRC proto-oncogene, non-receptor tyrosine kinase)
- STAT1 (signal transducer and activator of transcription 1)
- TAP2 (transporter 2, ATP binding cassette subfamily B member)
- TERF1 (telomeric repeat binding factor 1)
- TERF2 (telomeric repeat binding factor 2)
- TK1 (thymidine kinase 1)
- VCP (valosin containing protein)
- YWHAB (tyrosine 3-monooxygenase/tryptophan 5-monooxygenase activation protein beta)
- YWHAE (tyrosine 3-monooxygenase/tryptophan 5-monooxygenase activation protein epsilon)
- YWHAG (tyrosine 3-monooxygenase/tryptophan 5-monooxygenase activation protein gamma)
- YWHAH (tyrosine 3-monooxygenase/tryptophan 5-monooxygenase activation protein eta)
- YWHAQ (tyrosine 3-monooxygenase/tryptophan 5-monooxygenase activation protein theta)
- YWHAZ (tyrosine 3-monooxygenase/tryptophan 5-monooxygenase activation protein zeta)

Set: Human rhinovirus B86 2C
